Organism: Mus musculus
Source: singleCellBase
Tissue: Breast

Markers, PMID 31308046 (2):
- Pcna (proliferating cell nuclear antigen)
- Mki67 (antigen identified by monoclonal antibody Ki 67)

Cell type: Proliferating cells, Breast
Papers: SET Domain-Containing Protein 4 Epigenetically Controls Breast Cancer Stem Cell Quiescence
